# Pdgfrbeta+ cells, Skeletal muscle

Organism: Sus scrofa
Source: singleCellBase
Tissue: Skeletal muscle

Markers, PMID 32331484 (2):
CD146 PDGFRB

Papers: Association Analysis of Single-Cell RNA Sequencing and Proteomics Reveals a Vital Role of Ca 2+ Signaling in the Determination of Skeletal Muscle Development Potential
